Organism: Homo sapiens
Source: Harmonizome dataset Pathway Commons Protein-Protein Interactions
Set type: interacting protein
Association: protein-protein associations from low-throughput or high-throughput protein-protein interaction data
Measurement: association by data aggregation

Genes (35):
- EIF3D (eukaryotic translation initiation factor 3 subunit D)
- EIF3A (eukaryotic translation initiation factor 3 subunit A)
- APP (amyloid beta precursor protein)
- DIAPH1 (diaphanous related formin 1)
- HNF4A (hepatocyte nuclear factor 4 alpha)
- SF3A3 (splicing factor 3a subunit 3)
- LIMD1 (LIM domain containing 1)
- NRSN2 (neurensin 2)
- IFT122 (intraflagellar transport 122)
- GOLGA1 (golgin A1)
- EIF3K (eukaryotic translation initiation factor 3 subunit K)
- ZNRD2 (zinc ribbon domain containing 2)
- OSBPL3 (oxysterol binding protein like 3)
- CARM1 (coactivator associated arginine methyltransferase 1)
- FLCN (folliculin)
- AKAP9 (A-kinase anchoring protein 9)
- POLE3 (DNA polymerase epsilon 3, accessory subunit)
- CA2 (carbonic anhydrase 2)
- POLE (DNA polymerase epsilon, catalytic subunit)
- ONECUT1 (one cut homeobox 1)
- VCP (valosin containing protein)
- DOK1 (docking protein 1)
- ARRB2 (arrestin beta 2)
- DNAJB11 (DnaJ heat shock protein family (Hsp40) member B11)
- EIF3C (eukaryotic translation initiation factor 3 subunit C)
- BICD2 (BICD cargo adaptor 2)
- STAT6 (signal transducer and activator of transcription 6)
- MCM4 (minichromosome maintenance complex component 4)
- EIF3H (eukaryotic translation initiation factor 3 subunit H)
- EIF3L (eukaryotic translation initiation factor 3 subunit L)
- AURKB (aurora kinase B)
- EIF3E (eukaryotic translation initiation factor 3 subunit E)
- CTTN (cortactin)
- FNIP1 (folliculin interacting protein 1)
- SMG6 (SMG6 nonsense mediated mRNA decay factor)

Gene set: ANKZF1
ankyrin repeat and zinc finger domain containing 1.  (NCBI Entrez Gene Database, 55139)
Link: http://www.ncbi.nlm.nih.gov/gene/55139
